Organism: Rattus norvegicus
Source: miEAA, KEGG mature

microRNAs (3):
- rno-miR-132-3p
- rno-miR-212-3p
- rno-miR-290

microRNA set: Arachidonic acid metabolism
